Cancer cell, Blood, Prostate Cancer (circulating)
Homo sapiens, CellMarker 2.0

Cell Ontology: CL:0001064
Papers: Differential detection of tumor cells using a combination of cell rolling, multivalent binding, and multiple antibodies. Analytical chemistry 2014 (PMID 24892731) | A microfluidic device for label-free, physical capture of circulating tumor cell clusters. Nature methods 2015 (PMID 25984697) | RNA-Seq of single prostate CTCs implicates noncanonical Wnt signaling in antiandrogen resistance. Science (New York, N.Y.) 2015 (PMID 26383955)
Tissue: Blood
Condition: Prostate Cancer (circulating)

Marker genes (10):
- KRT19 (keratin 19): experiment (PMID 26383955)
- Keratins: experiment (PMID 25984697)
- KRT8 (keratin 8): experiment (PMID 26383955)
- ERBB2 (erb-b2 receptor tyrosine kinase 2): reported as HER2; experiment (PMID 24892731)
- CDH1 (cadherin 1): experiment (PMID 25984697)
- FOLH1 (folate hydrolase 1): experiment (PMID 26383955)
- KLK3 (kallikrein related peptidase 3): reported as PSA; experiment (PMID 24892731, 26383955)
- EPCAM (epithelial cell adhesion molecule): experiment (PMID 26383955)
- MUC1 (mucin 1, cell surface associated): experiment (PMID 25984697)
- KRT18 (keratin 18): experiment (PMID 26383955)
